Organism: Rattus norvegicus
Source: Gene Ontology annotations
Aspect: biological process
Evidence codes: ISO sequence orthology

Genes annotated directly (1):
- Cacna1a (calcium voltage-gated channel subunit alpha1 A): acts upstream of or within, ISO

Further genes annotated to more specific terms (2):
- Dll1 (delta like canonical Notch ligand 1)
- Zfp365 (zinc finger protein 365)

GO term: cerebellar molecular layer development
The process whose specific outcome is the progression of the cerebellar molecular layer nerve over time, from its formation to the mature structure. The molecular layer is the outermost layer of the cerebellar cortex. It contains the parallel fibers of the granule cells, interneurons such as stellate and basket cells, and the dendrites of the underlying Purkinje cells.
Identifier: GO:0021679
Parent terms: is a animal gross anatomical part developmental process; part of cerebellar cortex development
Child terms with annotated genes: cerebellar molecular layer morphogenesis (2)
